# phosphatidylinositol phosphate biosynthetic process

Organism: Candida dubliniensis CD36
Source: Gene Ontology annotations
Aspect: biological process
Evidence codes: IEA electronic annotation

The chemical reactions and pathways resulting in the formation of phosphatidylinositol phosphate.

Genes annotated directly (2):
- HAL21 (putative 3'(2'),5 bisphosphonucleoside 3'(2')-phosphohydrolase): acts upstream of or within, IEA
- HAL22 (Hal22p): acts upstream of or within, IEA

Further genes annotated to more specific terms (1):
- VPS34 (phosphatidylinositol 3-kinase)

Identifier: GO:0046854
Synonyms: phosphatidylinositol phosphate biosynthesis; PIP biosynthesis; PtdInsP biosynthesis
Parent terms: is a glycerophospholipid biosynthetic process
Child terms with annotated genes: phosphatidylinositol-3-phosphate biosynthetic process (1)
